Organism: Homo sapiens
Source: Enrichr library Rare Diseases GeneRIF ARCHS4 Predictions
Set type: genes associated with a disease
Resource: https://www.ncbi.nlm.nih.gov/gene/about-generif

Genes (200):
ACACA, ACTN4, ADAM15, ADAR, ADIPOR2, AHCY, AKT1, ANKHD1-EIF4EBP3, ANKRD52, AP1M2, APH1A, ARCN1, ARF3, ARFGEF2, ARHGEF5, BAG6, BAIAP2L1, BCL9L, BLTP2, CALR, CANT1, CANX, CAPN1, CCDC47, CCT3,
CCT5, CDC42BPB, CDC42BPG, CDH1, CERS2, CLPTM1L, CLTC, CLUH, CNOT1, CNOT12, CNOT3, COPG1, CSDE1, CTNNA1, CTNND1, CYB561, DAG1, DDX23, DDX42, DHX37, DIAPH1, DIDO1, DSG2, DSP, EHF,
EIF3B, EIF3C, EIF4G1, EIF4H, EPN3, ERGIC1, ESRP1, ESRP2, ETF1, F11R, FAM120A, FHIP1A, FKBP4, FLII, FLNB, FOXA1, FZD6, GANAB, GBF1, GCN1, GPR107, GSR, GTF3C1, HDGF, HDLBP,
HMGXB3, HNRNPF, HNRNPL, HNRNPUL1, HOXC13, HSPA9, HUWE1, HYOU1, IARS2, INCENP, INPPL1, INTS1, IPO4, IPO7, IRAK1, IRF6, ISY1-RAB43, ITPR3, JPT2, JUP, KDM2A, KDM5C, KRT18, KRT19, KRT8,
LAD1, LARP1, LASP1, LMNB1, LMNB2, LRPPRC, LRRC59, MARK2, MBTPS1, MCCC2, MLEC, MYBBP1A, MYOF, NAA50, NACC1, NHSL3, NOC2L, NOL6, NOMO1, NOP14, NOP9, NRAS, NUP98, OSBP, PCNX3,
PERP, PES1, PIEZO1, PIP4K2C, PIP5K1A, PKM, PKP3, PLXNB2, PRPF19, PRPF8, PRRC2A, PSMD2, PSMD3, PSME3, PTBP1, PTPA, PTPN11, PXN, RAB1B, RAB25, RAB35, RAD23B, RCC2, RHOD, RPN1,
SACK1H, SEC16A, SEC24C, SEC61A1, SLC1A5, SLC38A1, SLC39A7, SLC4A2, SLC7A1, SLC7A5, SLC9A2, SMARCD2, SMG5, SMG7, SNRNP200, SPINT1, SPR, SRCAP, SSRP1, ST14, STIP1, SUPT6H, TACSTD2, TAF15, TASOR2,
TCF20, TPD52L2, TRAF7, TRIM25, TRIM28, TSSK5P, TUBB4B, U2AF2, UBAP2L, UBE2Z, UBE3C, UBP1, UPF1, USP32, USP5, VANGL1, VARS1, VCP, WDR5, WWC1, XPOT, ZBTB42, ZDHHC5, ZNF217, ZNF664

Gene set: Dubowitz syndrome
